Organism: Homo sapiens
Source: ChEA3 tissue library, fibroblast
Content: genes co-expressed with the factor in samples of this tissue

Co-expressed genes (300):
FKBP4, PRMT1, RECQL4, SNRPA, EIF5A, MCM5, SNRPB, TRIM28, FOXM1, STIP1, CTD-2318O12.1, TRAP1, RPS6KA1, POLD1, RBMY2QP, BCL2L12, PPM1G, PTBP1, SSRP1, NCAPD2, C1QBP, PKN3, CAD, DDX11, HSP90AB1,
TEDC2, SMARCB1, TCOF1, MAD2L2, DYNC2I2, XRCC6, CHTF18, MCM3, RAP1GAP2, MCM4, RP11-551L14.7, ADISSP, MYBL2, WDR18, MDC1, MRPS34, TTLL12, UNG, ILF3, PFN1, RCC2, RUVBL1, SPEM1, TENT5B, TUBB,
HDHD5, RNPS1, PKMYT1, SLC25A39, KIF22, NUP93, HSPD1, SLC7A5, VARS1, LIG1, ETV4, SLC29A1, NOP2, PPP1CA, ORC1, TOMM40, AHCY, PSMD3, MTHFD1, CCT7, CDCA5, SEPHS1, MRPL12, FANCA, ESPL1,
SPINDOC, AP1M2, DCAF15, BOP1, HNRNPM, PLK1, SF3B3, SMARCD1, TELO2, THOC3, NHERF1, LMNB1, EWSR1, CCDC86, NPM3, MCIDAS, MCM2, PELP1, ARRB2, NBEAL2, RBM14, PRELID1, CBX2, CCHCR1, SLC39A1,
LAS1L, TROAP, SRSF2, POLE, CCT3, JPT2, HNRNPA1, E2F4, USP10, MCM7, PES1, ACD, SF3B4, RHOT2, TACC3, RPL8, CDC20, TUBA1B, SGTA, FEN1, CHAF1A, ADRM1, PFAS, FBL, CCT2,
RANBP1, PIM2, CARD11, SBK2, JPH1, PAICS, AIF1L, TONSL, PRRC2A, SF3A2, GLDC, ARMC6, TUBB2B, TEX14BP, ERCC2, EFTUD2, KDM1A, RBM38, PTPRF, ZMYM3, FANCG, RAC3, HSPBP1, CCDC88C, DEPDC1B,
PDZD4, ZBTB12, ENO1, TCF3, TBL3, RFWD3, BAK1, RUVBL2, NECTIN2, IGF2BP1, MRPL38, CH507-9B2.5, LIN28A, KIFC1, CCT4, NUP188, NONO, MYCN, CXXC1, TUBB4B, TMEM125, PARP1, SPAG5, TRMT1, CD24,
N4BP3, BUB1B, HNRNPAB, VRTN, INPP5J, PALM3, CEP85, CDT1, RAVER1, RAB15, BEND4, SPINT1, KHDRBS1, JPT1, HNRNPF, SNRNP200, HMGA1, GOT2, YWHAH, PA2G4, MRPL4, AKAP1, GRWD1, DHCR24, SALL2,
AURKB, KLHL23, F11R, HNRNPL, WDR46, HCFC1, MTFP1, PUF60, DENND1C, CAMKV, KDF1, RP11-22B23.1, COBL, TNFRSF8, NDOR1, CDC45, SYT6, SRRT, TRMU, KARS1, LSM4, THOP1, EIF4A1, IMPDH2, MPP2,
ANP32A, ELAC2, RCOR2, PHC1, TIMELESS, TRABD, SALL4, NMRK2, SIGLEC22P, ZSCAN10, CDCA7, NOLC1, PRKCQ, WBP11, CCAR2, GPS1, KHSRP, SRSF9, DDX39B, TUNAR, CYC1, PALD1, MIIP, SRSF1, TTLL4,
DDX39A, RRP1B, BTF3, APEH, CRIPTO, RNF167, PPIA, DDX12P, ATXN2L, PTPN6, VCP, NOC4L, TAF1C, LRRC45, NUDC, HSPE1, XPO5, EDC4, ST6GAL1, HIRA, MAPRE1, TMEM201, GAL, EIF4A3, BANF1,
CBLC, TRIM71, MYBBP1A, CLUH, CIAO2AP2, LSR, RNF26, CHERP, PHB2, KIF18B, KIF26A, NECTIN1, DHX37, FADD, E2F1, PRMT5, LMNB2, H2AX, CLDN6, SF3A1, ILF2, CNMD, CS, IGSF8, MCM6

Transcription factor: TEAD4 (TEA domain transcription factor 4)
